Phenotype: Expanded phalanges with widened medullary cavities
Species: Homo sapiens
Database: Human Phenotype Ontology gene annotations
Identifier: HP:0006112
Parent terms: is a Broad phalanges of the hand

Genes with this phenotype in their diseases (1):
- IFIH1 (interferon induced with helicase C domain 1): Singleton-Merten syndrome 1 (OMIM:182250)
